MP:0001730 embryonic growth arrest
Mus musculus, Enrichr library MGI Mammalian Phenotype 2017

Set type: genes associated with a phenotype

Genes (228):
Aatf, Abca1, Acaca, Actr3, Acvr1, Acvr1b, Acvrl1, Afdn, Ago2, Aldh1a2, Alg5, Amd1, Amn, Aph1a, Aplnr, Arap3, Arid1a, Asb4, Ate1, Aurka, Axin2, Becn1, Bmp10, Bmpr2, Bptf,
Btaf1, Ccna2, Cdh1, Cdh5, CDK11A, Cdx2, Cep120, Chd7, Chd8, Col1a1, Cops5, Cox17, Cpap, Crebbp, Cripto, Csk, Csnk2b, Ctcf, Cul1, Dctn1, Ddx11, Dicer1, Dido1, Dlx3, Dnajb6,
Dnmt1, Ehmt2, Elp1, Emg1, Eno1, Eomes, Ep300, Epb41l5, Epcam, Ezh2, F2, Fbl, Fgf4, Fgfr1, Fktn, Flii, Flt1, Fxn, G6pdx, Gata4, Gclc, Gins1, Gjc1, Gmnn, Gnl3,
Grk2, Hand1, Hdac1, Hif1a, Hira, Hnf1b, Hnrnpc, Hopx, Hormad1, Hsp90b1, Htt, Hus1, Ift88, Ints1, Isl1, Itgb1, Kat2a, Kat7, Kdm1a, Kif11, Kmt2b, Krit1, Lamtor1, Lbx1, Ldb1,
Dld, Lias, Lims1, Tgs1, Macf1, Map2k5, Mapk7, Max, Mcl1, Mcm10, Mcm9, Mesp1, Metap2, Mgat1, Mtor, Mycn, Myl1, Myl7, Nasp, Nckap1, Nelfb, Noc3l, Nodal, Arc, Notch1,
Npm1, Nrg1, Nup133, Osr1, Paxip1, Pcyt1a, Pdcd10, Pdcd2, Pelo, Pes1, Pik3c3, Pik3ca, Pikfyve, Pkd1l1, Plcg1, Plk1, Plk4, Pno1, Pnpla6, Poglut1, Pomt1, Pomt2, Pou2f1, Prickle1, Prmt1,
Psmc3, Psmc4, Ptch1, Pten, Ptpn11, Ptprb, Qki, Rac1, Rad50, Rad9b, Raf1, Rangap1, Rapgef2, Rasa1, Rbbp8, Rbl2, Rbm19, Rdh10, Rev3l, Rnaseh1, Rnf111, Rnf2, Rpl38, Rspo3, Sall4,
Sbds, Sdhd, Secisbp2, Slc25a19, Slc30a1, Slc33a1, Slc34a2, Slc8a1, Smad2, Smad4, Smarca5, Smn1, Snai1, Spint1, Srrt, Ss18, Sumo2, Suz12, T, Tal1, Tasor, Tbp, Tbx20, Tbx5, Tdg,
Tenm4, Thbd, Tjp2, Tln1, Tmod1, Topbp1, Trim28, Trim71, Trpm7, Tsg101, Ttyh1, Tubg1, Txn1, Txnrd1, Ubr4, Ubtf, Ugdh, Uhrf1, Unc5b, Usp7, Vcl, Vps26a, Wls, Rad51, Ywhaq,
Zeb2, Zfp568, Zic3
